Set: TGIF2
Species: Homo sapiens
Database: Harmonizome dataset JASPAR Predicted Human Transcription Factor Targets 2025
Description: TGFB-induced factor homeobox 2. The protein encoded by this gene is a DNA-binding homeobox protein and a transcriptional repressor, which appears to repress transcription by recruiting histone deacetylases to TGF beta-responsive genes. This gene is amplified and over-expressed in some ovarian cancers. Alternative splicing results in multiple transcript variants. A related pseudogene has been identified on chromosome 1. Read-through transcription also exists between this gene and the neighboring downstream C20orf24 (chromosome 20 open reading frame 24) gene. [provided by RefSeq, Dec 2010] (NCBI Entrez Gene Database, 60436)
Link: https://ncbi.nlm.nih.gov/gene/60436
Set type: transcription factor
Association: target gene-transcription factor associations predicted using known transcription factor binding site motifs
Measurement: association by computational motif search

Genes (2500):
SLC39A13-AS1 H4C15 ZNF701 IL3RA PRR5L LDLRAD1 PSG8 H3C7 ROPN1 THOC3 PNKD ST6GALNAC6 POLR2J3 KRTAP10-6 GALP CDK5R1 TCF7L2 LGALS3 GRK1 GUCA1ANB-GUCA1A SULT1C4 SLC25A31 FAM209A BPNT1 STK4
VPS11 OR1J1 IQCF5 KRTAP10-1 FCRLB SLC38A1 TNFRSF19 RAB17 ARTN ANO5 TRIM75 TRAPPC2L MEA1 BOLA2B TRPV2 FBF1 SPSB1 VCL ZBP1 TBC1D19 MPC1L MYOC TXNL1 OR10G6 PGAP1
CCRL2 RNASE12 PLCG2 METAP1 GCNT3 BLVRB CIMIP2C KRTAP10-2 GALNT15 CRIPT CTNNA2 TLR9 IL9R H2BC4 SERPINB7 POLR1A KLC3 CAMSAP2 DAND5 PMPCB STYXL2 COLEC12 ZNF852 ANXA8L1 TSKU
DMBT1 KRTAP16-1 ANKRD44 CBY2 KCNH8 LCN2 SCRG1 ATF5 NBPF19 OGFR PMP22 OPN1MW3 EPAS1 POU6F2 LINC02762 OR5L1 PRR23D2 ZKSCAN2 ANKRD37 BABAM2 SYT12 OR8G3 ZNF615 H2AC11 RAB6D
ZG16 TOR4A CAV3 CYP3A7-CYP3A51P KRT82 CLN3 LYZL6 EDN3 LZTS1 REXO2 VSIR SMTNL1 TXNDC15 EIF5AL1 OR10H4 SASH3 NCR1 SLC4A1 RNF138 NDUFA1 RNF113A TIMM22 SELPLG DUSP13B ASB14
GRM7 HEATR5B GPATCH11 PRSS23 LRRC31 ADH7 TACR1 SAA2 ANKRD35 TMEM244 CCDC89 PLSCR5 PVRIG LACTBL1 ATP23 TRIM10 OR8G5 TEX44 TSFM RORA SLC7A11 MPG TMED7-TICAM2 NLRP8 ZNF79
ZNF358 IQCF2 STX7 DCDC2B MAGEB17 IRF7 OR6S1 PLA2G2F KRTAP11-1 HNF1A KCNAB2 PNPLA7 MYF6 LDHAL6A ITPRIPL1 MX2 DOK3 BBC3 G0S2 ACOT2 PSG7 PADI1 ST6GALNAC2 SGIP1 VDAC2
SELENOP KRTAP10-3 MAL2 ADIPOQ FOXP3 ZNF479 LIMK2 IGLL1 SH3BP5 TTC13 ADGRG1 OR6X1 NOMO2 SPACA5B UBIAD1 NUDT1 MRM2 RNASEL CD300LD KRTAP10-5 MRPL45 TTLL10 URAD PPAN-P2RY11 CA4
FOXN1 KCNF1 POLR1H CHORDC1 OR2T7 FOLR2 DAW1 PDCD6IP OPALIN CHURC1-FNTB TBC1D26 HMGB3 IL36RN GPR52 STON1-GTF2A1L PTPN1 SLN SLC4A3 PCGF5 DCP2 TMEM225 LIPE USH1G REELD1 CHGA
GLYR1 CDH19 MYOT CNTN2 SUV39H1 QTRT1 CCDC183 LYZL1 ATG3 CYGB PRDX4 NBPF4 C1QTNF9B ACOX2 WDR5 SBDS LCE3B PGLYRP4 DEFA1 UFSP2 CFAP96 OR2L13 PVALEF SOAT2 TNNI3
FAM181A NDUFB10 METAP2 NOL6 P2RY4 ZNF160 VILL CRYZ TYW3 HSPA4L HRNR CALHM3 PROC GUCA2B CCDC27 CHADL LYSMD2 TMOD2 ADAMTSL2 FMR1NB CCDC33 TANK AHSA1 DHX8 HECW1
GLI3 F13A1 TRPV1 GPR151 OR13C2 DCD LINGO4 CEMIP2 RAP1A SMARCB1 MOGAT3 CCDC32 TSPAN13 SEPSECS IKZF4 ANKS3 DNAAF8 SEH1L OR52H1 HIP1R OR13C5 CAVIN2 TAC4 HAGHL KRTAP2-3
DEPDC5 TMPRSS11B CDKL1 LGI1 CDY2B SEC24A ZP4 DBH FAM50A SIK2 RGL4 ZNF730 MAGEC1 FGG BRMS1L CUTC AKR1D1 TSHB GYPE TOM1 FIGNL1 CR1L BGN FERMT2 TNFRSF1A
OR13C9 ADIG CHMP4B UGT3A2 GABRP ZNF679 OR4M2B KLF9 EMC10 CD5 CFAP157 TMEM71 PRR20E OR13C4 SPDYE13 CACNG8 STK38L GPHRA OR52E1 CKM MUC1 RAD51D SPINK9 CLRN2 GRIN3B
OR5M8 TOLLIP GHRH OR2AE1 PICK1 ZNF74 NANP DIRAS2 VPS54 SLURP1 SHD DUSP13A PXDNL LPP TRIM55 DEFB105A LINC02268 OR8B8 SOHLH1 KRT84 ZACN FAHD2A IGSF8 MRPL43 ABHD4
SPIC APOBR NAPSA AKAP1 CD244 NIPAL1 GABRR1 ARHGAP25 FOCAD KBTBD8 IL5RA PABIR3 VNN1 VWA5B1 PXYLP1 SNTN GH2 NXPH4 NUP85 NCOA4 TNN BANK1 EFCAB12 MYLK2 OR6J1
LIPK AMY1A TINAGL1 AQP8 PPP1R1B GPATCH1 TMEM236 FN3KRP FFAR2 CAPN10 OR13F1 TTC38 UBA5 ATP10A NCKAP1L RAET1E RAB3GAP2 DCANP1 SPATA7 ARHGEF38 CLEC6A PDYN KAT2A SLC61A1 UXT
LMBRD2 KRABD1 GZMM ARHGEF6 SLC25A12 METAP1D PTP4A1 TLDC2 CTRL DHRS7 CSRP1 LYZ SSR3 CNGB3 CCZ1B LIM2 TAAR5 PTGES SEC16B ANGPT1 MAST3 PLA2G4F GLT8D2 HCFC2 GPR32
SSH1 NLRX1 SLX1A SLX1B RNFT1-DT ZFHX3 CDK10 SLC38A3 SLC25A22 KCNMB1 ITGA6 ST3GAL5 RORB PPT2 GJB7 GAS2L1 ACTG1 SPRR1B LIN7B MPEG1 OPRM1 TCP11L2 DGAT2 EPX CYP3A4
P2RY13 GPR142 ACER1 EHBP1 FAM156B RPL3L GPRASP2 OR10S1 SFTA2 PRSS50 KLHL38 GIGYF2 CLEC17A KCTD2 EXOSC1 ZDHHC16 ELF5 UBL5 SLC4A2 SAC3D1 KLC1 SAMD7 FSHB SCART1 CBFA2T3
PSG9 PSG11 LRRTM4 LCE1B PPY TNFRSF17 RNF223 OR2C1 CLN5 PRAP1 TP53RK STK17B EBLN2 ZNF329 TMEM100 GGA2 TIPE2 PI4K2B MMP12 GUCY2D OR5M10 MATR3 IL2RB BEST4 TEKTIP1
KLHL35 IFT122 C1QTNF4 USP17L22 USP17L20 SLC5A8 LGALS16 LTB4R2 CPXCR1 FDXACB1 CCNY RANBP3L TSPYL4 CD300C POLR2J2 POLR2J PLAC8 VHLL NUDT19 SLC10A5 PRR23A SLC47A2 LNCOG SPDYE14 OTOP2
OR4B1 IFI27 GML NAALAD2 ATP13A3 CYP21A2 RASSF8 EFCAB10 KRTAP4-4 TMEM247 PI15 LRRC55 ADCK5 INSIG1 ZNF394 SERPINA12 PPP6R2 CCL3 CFAP144 ZNG1A NPIPB13 ZNF273 MTX1 MTPAP ZSWIM5
HTR3D ZNF705B SBSPON NDUFB1 FYCO1 AKR1C4 DR1 FAM25G LRRC52 DCAF6 TMPRSS4 OR52A5 ZNF133 RAD51AP1 KLHL30 MEAK7 NDST1 BNIPL IRF2-DT XCL1 CEP20 ASNS CD79A CCDC9 HSH2D
STXBP1 NMT1 WDTC1 CDR2L OR7G1 LRTM1 TMEM176A SECTM1 ZNF81 BCL7A RNF113B DNASE1L2 ATF4 ADPGK MZB1 FAIM AKR1B10 DIPK2B ITLN1 KCNIP1 GFRA1 EEF1AKMT4-ECE2 STX4 SDF4 SLC35F2
RAB39A ALDH1A2 NAA20 PI4K2A SSBP4 DEFB104A ARK2C PVR MTHFSD BLVRA SLC35H1 ADAM12 IL17F BMPR1B PFKFB1 TBX19 PCSK6 MNDA NLGN4X SLF2 CNTFR APOM NOMO3 NOMO1 NUGGC
PARVB EIF3I HSD3B1 ADAD2 CDSN COX8A NPEPL1 ARHGAP23 H2BC1 CD163L1 ARID1B CCDC28B TCN2 PES1 BPIFB1 KRT5 OXSR1 PDCD6 TEX50 TMEM101 ERCC1 ACP5 PLP1 ASL NEURL3
VIL1 WDR88 RGS4 SLC24A4 AIF1 OR52N1 VWF SCARB1 PROP1 MTCH2 ADM5 CTAGE8 DNAJC6 G3BP2 PUM2 BEX3 VPS52 RPS18 SPO11 PLPP6 CDRT15L2 TRAPPC6B SLC16A8 ADTRP GLYATL1B
XKR9 LACTB2 ATP6V0C ZNF709 ATG10 RNF148 OR7G3 FAM131A SLC25A15 ANP32D ARMC1 MMP7 GALNT3 ADRA1A UBAP1L COX7C MASP2 COL6A2 KRTAP24-1 TYRP1 CSTL1 XDH ESRRB RNF2 MFSD2B
DEFB121 IFT43 CEP70 MTMR9 ZNF512 UGT2A1 AKAP4 ESR1 PCP4 ZNF490 TMEM8B ENDOU KCNV2 SCARA3 PGM2 RWDD1 H2AC4 BFSP2 RAMP3 TTF2 SLC6A7 CYP24A1 PINX1 APOBEC4 CATSPERB
HGH1 NUP35 METTL17 LAIR2 RLIM PLCD4 PACRGL CENPQ MMUT NANOS1 PYCR1 COX7B2 COBLL1 GINS2 UNC93A FAM120AOS CDK5RAP2 SAR1B LIN37 STYX KCNK16 MCCD1 ATP1A4 GRWD1 MYO1F
DPEP1 PDE7B FOXF2 GOPC NUCB1 TPSD1 NELFCD LDHB CFAP58 PPP2CB ABCB4 KRTAP6-1 CCDC136 PEX19 AURKAIP1 COG5 FMNL2 DRC1 SEPTIN14 OR52E2 CYB5R5 LRRC15 LACRT DDI2 ZNF346
UIMC1 CIMAP1C MC3R TNFRSF10C TRIM72 NGDN TMEM69 GPBP1L1 ENAM MRPL33 DCUN1D4 NPRL2 SLA2 SNRNP70 EDDM3B MRRF ERGIC2 OR4D10 PDIA2 RRP1B NANOGNB PDE8B OR10P1 SERPINA1 RNASEH2A
PCDHA4 ZNG1C SCRN3 CIRSR TNIP1 ENPP4 OR2AP1 TPRN NTM SLC6A4 CDK8 PCDHB16 SH3D19 DIDO1 FMO4 CDK5 LPIN1 ASB17 SPATA31D1 RHOJ RHOD SNRPA RGS8 CD48 ODF4
CPSF2 SMOX LYST TMEM81 CD3D OR5F1 ITPRIPL2 DMAP1 ZBTB3 MFN1 KIAA0232 LYPD8 SPTBN5 CROCC2 OR9A2 REPS1 CA6 FFAR3 ACHE PALD1 EDC4 ZNF77 FRMPD2 TPRX2 RPS26
ALG1L2 MAGT1 ERICH6B RAB3IP KIF20B PLA2G12B WNT3 WNT9B ZNF724 GPX6 PCDHGA8 PSMC1 REG4 N4BP3 RBM20 RAB11FIP5 MSTN ZNF587 THRAP3 DCAF7 DUSP9 KRTAP21-1 PLPPR5 CST11 RASGEF1B
RFXANK SNX2 CLIP2 BLM C4B C4A SLC4A1AP NPFFR2 SCNN1B TFR2 GPAM HTR3A SPAG16 ATXN1L MARK2 SOAT1 HOGA1 CYB5R4 SLC16A5 HEMK2 JADE1 FANCD2OS ZNF749 CES1 LLGL1
MPP7 P2RX7 KCNN4 ITGBL1 GOLGA8B F2RL3 TRHDE PNPLA8 CDY1B CXCL17 WDR43 RAB25 IQCC CNKSR1 RNASE7 CABLES1 GPR87 FBXO8 RARA P2RX1 QARS1 DPPA4 CREB3L2 GRM2 MPZ
ARPIN-AP3S2 HEYL KCNRG SNRPB2 SH2D1B PPIAL4E CCDC54 FBXO22 SSU72L5 PRKCE ZNF844 COQ8B CPSF6 SPMIP6 MPZL1 FLNA TAS2R20 RNF31 OR10V1 PSD3 GJA1 UBR7 HAS3 ZSCAN5C SPMIP9
EVI2A SERPINA9 OR10C1 FGD3 PMF1-BGLAP FBXL15 TSPAN32 SLC25A16 SULT1A3 NT5C1B-RDH14 TCAF1 SIDT1 CNFN TLX2 LDHD CRLF2 H2BC11 EVC2 UPK3B LINGO1 ADORA2A ATPAF1 FLT3LG KLHL6 COL11A2
STK39 LGALS9C CFB SCAMP2 FNDC8 OTOGL ZNF485 RNF13 AQP3 HOXA3 SMOC1 CBLIF P2RX4 KRTAP9-1 UGT3A1 TSC1 SEMA4A PARP10 LIFR DNAAF3 RNF123 OR6C76 SLC51B NXF1 SLC15A2
ATAD1 ABCF1 SRY CNTLN CCN6 OR10G2 BCAS3 CALML5 TREML2 LIMD1 PITRM1 DHFR2 MLIP KCNS2 CADPS ACYP1 MIDEAS RPL31 TGIF1 RPS13 RNF10 IGFBP2 CNPPD1 TSPAN16 DGCR6L
CAMK2B EEF1A2 IER5 PCDH9 MTMR14 ATAT1 CYP4F12 APOBEC3G GPM6A HMOX1 EPN3 DDI1 C1QB PPP1R16B PTRH2 GAPDHS EPC2 RFT1 POMZP3 COL20A1 ALDH5A1 GADD45GIP1 OR10W1 PSEN1 DNPEP
ANKMY2 GSKIP ATG2B RHNO1 GNGT1 COX7A2 VASN PRR33 RCBTB2 MACIR ZNF556 NFKBIL1 AKTIP RPL22L1 LAMC3 GSTCD SUN3 ZNF157 FZD4 TAS2R19 POLR3GL AZIN1 TOR3A DNAI7 FCRL6
ATG13 APOH CPAMD8 HS2ST1 SELENOF GPAT3 BIRC3 LETMD1 MSLN MTLN IMMP1L TLR3 OR51G1 HLA-DRB1 MPZL3 APOL5 PCMTD2 LRRC49 SLC22A6 ZNF282 UBE2L6 TRMT10C LRP1B HPCAL1 CMTR2
ZNF420 EREG RIN3 PRM3 RASSF4 KLK11 LRRC30 TMEM178A ARK2N SYN2 MCHR1 SPNS1 GJD4 SLC25A34 FGD2 ETFRF1 ATP5IF1 S100A8 ENTHD1 TAPBPL CTDNEP1 ARFIP1 WNK2 BDH1 KCTD16
YIPF5 MAGEA4 KCNK1 CCNQ WHR1 SPMIP11 HEPHL1 SLC6A5 CTDSP1 ERC2 TNFSF10 IFI35 DCX ZBTB8B TEX12 KIR3DL3 GOLGA6D GOLGA6B ERP27 DSE DMPK LRRC8C TGIF2 ZNF440 PCDHGC5
OLFML3 KNG1 RFX2 KCNC2 IL17REL IL1B TTC24 TLE4 KBTBD7 MRTFB NKAPL KCNK18 FAM8A1 ZNF823 UTP15 ANKRA2 GALNT17 TGFBI DISP1 FGF3 ZNF793 PTH1R ADAM15 ARID3A TMEM270
ZNF366 ZFP36 SLC17A7 KRTAP4-9 LOC100996750 SCYGR7 OPN1SW PZP SLC25A19 PCM1 DDX41 MROH9 OR2M4 TDO2 LTA RIPOR1 SAXO6 PLA2G12A CALN1 KRTAP19-3 HECA TTC9 ALKBH8 XPA CHST7
ZNF737 IL18BP MYDGF PPIF IFI27L2 BNIP3L LRRC18 THAP7 GRK7 ZNF765 FXYD2 PRKD1 P2RY10 SCIMP RSAD2 HRH2 OGDH LNP1 TOMM70 RICTOR NR4A1 OR5J2 CIMIP2A GNB5 EVPLL
KCNAB1 GCG ACTR2 LAMA4 RSL1D1 PRAMEF6 CASP12 ZNF575 OR2V1 CCR6 PRR23B RDH13 HOOK2 SEC23B SERINC2 SPMIP5 WDFY4 COX4I1 TLR1 TLR6 DRD5 PSG5 OR10G3 LTC4S ADAP1
URI1 BSND PSAPL1 PGM1 KRTAP20-3 IARS1 SLCO1A2 IGF2 SPINK14 P2RY1 ZC3H12D IGSF10 INPP4B OR5H2 MFAP5 GALNT18 MUC2 VWA2 MEST TGIF2-RAB5IF SETD4 CD82 MRGPRD SUMO4 GDPD3
RPN1 LAMA2 TACR3 ARID4A WASH8P PCARE HIF1AN OR52M1 MAGEB6 LRRC37A2 OR5M11 IFT88 PHLDB3 IFNAR2-IL10RB SNX19 MYO7A ADAMTS13 USP17L30 USP17L28 USP17L23 USP17L5 USP17L29 USP17L26 USP17L27 USP17L24
USP17L25 USP17L15 USP17L13 KBTBD2 DNAJA4 APOBEC3H CRYGA AKR1C3 PAQR8 FBXL12 FGF1 CHRNB1 TNFAIP2 MAPK1IP1L ZNF169 ZNF626 RNF216 CATIP KRTAP13-4 ANKRD39 ANKRD23 IL33R IL18R1 DNAJC22 POLR1D
NDUFAF2 SIRAL2 RTN4R ACD BAG3 PAGE3 CMTM1 PRSS36 OR8K5 ERICH5 KIF6 SUSD4 KLLN MLDHR PIGR DYSF OR8B12 GLB1L3 SPEM1 KCNJ9 PBXIP1 GNAT3 EXD1 CLDN4 CAPN9
SEPTIN8 FLNB NGFR ATP11B TNFAIP8L2-SCNM1 OOSP1 MMP14 TMEM35A NSG2 ZNF682 ZNF429 LMTK2 INKA1 DDX50 GLRB TSPEAR FAM110D CAMK4 CCDC200 KPNA1 PTEN CELA3B ARHGAP9 ALPP ZFP36L1
DHX40 SDSL RNF7 CEP192 OPTN MINDY3 ZFX TEDDM1 FKBP2 TMEM109 WDR7 CD40 RAD18 FRG2C FAM184A C8B PLPBP TNMD WDR26 ANKRD66 MYNN PRCP SLC1A4 ISX MRPL1
SRSF11 LRRC40 NR1H3 KRT17 OR2F2 EMILIN1 SPMIP4 GCGR ANTKMT FOXG1 OR10T2 TCHHL1 UNC5CL DTX4 MIA CELA3A ODF1 ADAM22 TEKT1 F2RL2 ACTG2 ZNG1B CHIC2 MKS1 UNK
ACTN1 KRT15 NIPAL2 NUB1 KRTAP3-1 APLP2 TMEM120B FKBP14 TMC2 PLIN4 RNASE1 EYA3 HAPLN1 USP29 LRRC61 PCDHGB6 SULF1 TTPA CABCOCO1 LITAFD LAIR1 B3GNT5 BCL6 CUL4A PLCH2
LAPTM5 TIMM10 TMEM106C NSG1 ZNF511 RNF186 RBM3 CEMP1 PPP1R36 GLTP MED7 NDRG3 GOLGA1 CABP1 CD40LG HSPB8 PRRX1 TPCN2 ADAM20 WFIKKN2 CYP2C8 PSTK RCC1 SLC5A4 ZNF474
ZNF475 NPVF PYROXD1 H2AC14 INAFM2 EFCAB7 DHDDS TYW1 TSPAN33 ZNF418 TEX29 NAT9 GRXCR1 CTSA OR6K6 CCR1 SLC22A15 SLC6A12 MMP8 CHMP1B GANAB DDX24 MAN2A2 IFI27L1 OR10K1
DNAI1 NCEH1 GFOD2 PIN4 NR0B2 KRTAP20-1 MBIP PDZK1 KRTAP23-1 ZNF699 SLFN11 PADI6 DYNLT3 NXPE3 ZNF132 PFKFB2 CES2 CIAO2B NOS1AP RNF40 SYS1 EPS15 ITGAL IGF1 CTSF
FRMD4A PRR13 ANGPTL6 CLEC4C FBN1 GPR148 METTL26 IRAG2 NDUFA12 POP5 PPOX EPDR1 UBE2Z POLK FARSB SPDYE6 SPEM2 RPS7 PCDHGA5 ATOSA EMP3 SCYGR6 MT1HL1 GNA14 TM7SF2
RBM45 DCLK1 WDR75 LYRM1 IL23R PRDM11 PERM1 TSPYL6 FGFRL1 AURKB STAC3 FABP6 ADRA1B DEFB116 ATF3 ATP6V1E1 GLOD5 ZFYVE27 TSPO2 PWP1 MTMR6 CRHBP TRIM2 GOLGA8G TXLNA
KRTAP13-1 IAPP EVX1 PGAM4 FBRS KRTAP19-6 TM4SF5 FBLIM1 SPCS1 CCDC134 PRADC1 LIX1 PPFIBP2 AMBN RORC PLS1 PROK1 HIP1 WFDC10A CCDC13 SLC67A1 NSFL1C KCNE4 BTNL3 SERF1A
SERF1B RTTN TTC31 OR1A2 GLP2R GSG1L2 RANGRF APBA2 EFNA3 TNP1 PANK3 GKN1 TPST1 PPM1M MCM7 NIBAN2 NELL2 RASSF6 TOP3B PRSS58 TAF3 TMEM82 UBE4B NOTCH4 ANKRD22
RUSF1 STK11IP PSMD11 CCN4 GDAP1L1 GNL3L GSTA3 CATSPERG HSD17B4 VPS4B SP8 ZNF683 TMLHE SELENOI LTK NLRP2 SLFN5 VIT DEFB1 EVI5 TERF1 CD99L2 BAG6 LRCOL1 KCNG4
MPPED1 MAS1L ZNF625 FAM81B DNAJC18 FTSJ3 CA14 VPS35L MARCHF1 NUP210L TMEM117 RBM18 GFM2 NSA2 SRMS PNPLA1 OR2A7 KLK9 ATF7IP2 METTL8 H2BC21 PTN CYB561D2 CD2BP2 ZNF367
LIN28B CNKSR3 KDM4C KLHDC2 ST8SIA5 DEF8 TMEM40 LILRA6 GDPD2 FSCB ARMCX5 PHF8 ZBTB35 SCYGR2 TSSK2 NDUFV1 PDE1C CAPNS2 MPV17 ZNF738 MBL2 DDX18 OR6T1 NAIP ZNF445
PTCRA UPP1 SPINK13 CCL2 MOB2 TLX1 COG6 RCN1 MMP1 CLRN1 CHCHD5 SPATA13 PTPRJ SRRM3 GNMT SPINK1 PTPN23 OR6C3 CDH8 SERPINA6 FAM180B LARP4 PRAMEF1 HIPK1 GFRAL
TEX261 SNPH NSD2 HPS1 GAL3ST1 ULBP3 ASIC3 MARVELD2 HMGB4 CDY1 TINF2 PARP1 KRT39 HSPB3 TET1 DKK4 ZNF654 FAM163A C1QTNF8 LRRC10 ARHGAP31 CCNDBP1 SLC26A3 DDTL AKR1E2
CPNE2 TJP2 H2BC5 ITGB1 VGLL4 KLF2 TMEM150B CPNE1 TOP2A TGFBR3L FPGT-TNNI3K HOOK3 STUB1 SPIB BUB1B-PAK6 PRMT5 MORN4 GPS1 OR10K2 KMT2E GPATCH4 KCTD14 CLEC12B FAM174C HNF1B
SMYD1 POLR2H OR51E1 FLACC1 KIF5A KRT86 XCR1 MROH5 FOXE3 VAMP1 DYM RUSC1 CACNA1A CELF3 ZC3H12A PDE6G CENPS-CORT CCNJL IFNA21 PDPK1 MYL11 SSR4 ZNF80 ZNF589 GRAMD1C
TRIM39 CFHR4 ZNF800 KIAA0513 MAGEA8 SERPINB9 H2AC1 TOB1 CDY2A OR8U3 TPGS1 FUT3 HHATL SOX12 AP2M1 TRIP11 SYNRG GMEB2 PPM1L CEACAM8 TTK CHODL CCDC148 PKP4 OR51E2
OR51C1 ANKZF1 ATG9A LCN8 SYT10 KLF7 SH2D1A PCDHA2 PLA2G4D ELK4 EPS8L2 RBAK-RBAKDN DEFB118 KCNG2 MSRA GOLT1B RECQL MYOCD DGKZ ANKRD33B LY6E HSD17B3 RPE ICOS PUS3
RBBP6 LOC102724652 MRPS24 PANO1 APOA4 LRRC28 TTC23 AKNA SFPQ NANOS3 SYTL1 SH3PXD2A KLHL36 GGCT CROCC CYP7A1 STING1 SZT2 MED8 CDH5 MAB21L4 THRB PPEF2 CLPTM1 LRGUK
UBN1 PSKH1 BNIP5 IMPA1 EFEMP2 ATXN7 CREBRF RAMACL ZNF888 DDX60L ZNF112 CD69 CWF19L1 BOLL FCGR1A CST5 MDM4 LKAAEAR1 ATP1A2 BCO2 OR10X1 GPER1 P3H2 THBS3 KBTBD3
MSL2 ATG16L1 ERLIN2 RGPD1 HPS5 IFT70A DNAJB8 KIF3B OR5M9 SRP9 GCLC SERPINB12 IQCK MUC12 TMEM89 TYROBP ZNF44 KRTAP1-1 LCT CSNK2A2IP CCT2 RANBP17 CCPG1 PIERCE2 ZNF17
PTPRF TNFRSF6B VWA3B H2AB2 VMA21 GNPDA1 RUFY1 PTTG2 MAGI1 CST2 NCOA1 UBC TPSB2 TBC1D17 DHX36 CPB1 SMPD1 TP53I13 PNOC GK SENP8 SRL TCAP VPS45 ZKSCAN1
ANXA2 PTGDR2 ZC3H7A PLEKHH2 MPP2 ATP6V1B1 CXCL14 RPL37 RETN OR2T5 PLXNC1 SLC9C2 EPB41 PRB3 GRID2 PLEKHO1 ABHD17C DUS4L-BCAP29 SLAMF8 PCP2 RAD52 ERC1 LMAN2 CCL19 STON2
CTAGE15 GGTLC2 GPRASP1 PITX2 SEC14L3 LEAP2 TNS1 ZSCAN10 MCM9 P2RY14 LRP5 MAP3K20 KCNE1 RGS20 NFAM1 CLDN34 SLC25A4 RNASE3 FGFBP2 XIRP2 CXCR2 NDUFB9 BRDT DOCK2 OR7A17
GCH1 OR2T11 HPGD PRPS1L1 CUZD1 SPATA20 PRB2 ZNHIT2 GASK1A CCDC174 MYO1B NPC1L1 MS4A5 CHSY3 MS4A8 ATXN3L FSHR BCHE SLPI LDAF1 ANKRD2 ZFYVE26 SSTR1 GALNTL5 CCDC146
RNF144B GALT SYTL5 PLEKHF2 RNF14 MATN2 TMC3 ARHGEF37 CD300LB CTAGE9 CTAGE6 OR4S1 FETUB SMARCD1 RBM5 KIT ZFPM2 CHAF1A GABRB3 RIOX2 EDEM2 CD86 CD22 CDKN2B POLR2D
VBP1 PKN2 RPS15A DMD ABCC12 CNTF ZFYVE19 SMIM47 SMIM33 CEP97 KIRREL3 TLR5 ZRSR2 SPRR2D SFTPA2 VPS72 KRTAP4-12 SLC18A2 ASB5 OR10R2 TRIM64B NAV3 MESD ALG8 ESD
KCNA7 TMED4 PDE11A SPICP3 STRIT1 TSPAN31 CARD16 WFDC5 CHD1L TUBA3E MILR1 CEACAM18 TMX1 TLK2 NMRK2 TOP1 TFF1 OR10AD1 TRIM63 ADCYAP1 OR1S2 TRIM28 XIRP1 GGT5 KCNT2
BCL11B SLC25A43 PAQR5 OR10H3 USH2A ISOC1 BORCS5 TEX264 OR7A10 TRIOBP OR8K3 FBXO21 SLC25A51 TRIM49D2 CNEP1R1 DHRS7C SMIM29 CMKLR1 GPHB5 NPIPB15 MRPS14 RBCK1 FSIP1 CLTC SEC14L5
IPO4 CALCB KIAA1143 ITM2C C1QTNF3 HYLS1 MRPL13 KIRREL1 SSR1 CUEDC1 GNRH1 ADH1C PCCB FBXO47 SPTA1 PTPMT1 NDUFS3 CYBB DMTF1 GPSM2 KRTAP1-3 OXCT1 CCSER2 MYH16 TGM3
OR5AN1 GFPT1 GPAT4 SSU72L3 DYNLL2 CCDC70 CEACAM16 UCN ZSCAN30 SLC44A5 POU1F1 LIMS1 BTBD16 KRI1 PECAM1 PRPSAP2 UBE2U SSU72L6 ABHD1 LGALS14 AGAP6 WDR5B PRSS3 SLC17A9 SUN5
MORC1 IVL OS9 ZNF664 MCU ATP5MGL CCR3 CIDEC PITHD1 GAPDH FAM9A CENPI FAM47E-STBD1 DHCR7 BTN3A1 H4C7 HBD FMNL1 SSH2 OR11H7 SCYGR1 PTGES3L-AARSD1 PTGES3L RUNDC1 ATOH1
GAD1 FAM161B TCEAL9 NBEA MAGEC3 TMEM31 OR1M1 CCDC18 WDR73 ZNF892 CCDC60 ACOD1 ARMC2 GCNA GNA12 GUCA1B HOXA10 HOXA10-HOXA9 CNDP2 XAGE1A LY6G6F TTYH1 SCAF1 CHEK2 PRPF6
UBE2D1 LHFPL1 SNRPG CC2D1B IL25 FBXW10B TMEM108 MIPEP TRIM61 CH25H EMCN MKRN3 KLC4 MS4A7 MS4A14 MAIP1 CA1 CUL2 TTC36 CREB3L1 RBM44 AKIRIN1 ATAD3B GGT6 NLGN4Y
DNAJC5 DBI OR1N1 ZNF98 CHRNA6 NQO2 S100A1 CAMKMT PREPL ALDH2 GUCY2F MRPS7 PSORS1C1 CEBPZOS RGS22 TUBA4A TMEM184A EXOC5 ST6GALNAC5 PEX39 CAP1 ITGA3 CD200R1L MOV10 KRT4
LURAP1L FGF10 OR6Y1 GFRA3 CCDC85A SQOR CDCA3 CLRN3 MSH5 OR2G2 ARV1 NUTM2D NUTM2B NUTM2A OLAH SCNN1A CMTM7 ZP2 ZNF805 PCDHB7 THUMPD1 SMIM46 SLC27A3 TAS2R13 BMP10
ZNF883 MOV10L1 ZNF396 CMC4 ATG7 SMIM19 USP45 MFSD1 TTPAL PPM1H APPL2 TTI2 PRKAR2B TMEM52B STRIP2 APOF LCE1E RNASE8 DYNLRB1 RCAN2 CETN1 ABHD2 PRDM9 PPP1R11 EFCAB13
BCDIN3D NDUFB2 TRH OLIG2 PCNX1 SCD MAOA MYO3A ZNF331 KRTAP19-1 CDK16 RBP1 SCGB1D1 TRIM6-TRIM34 PAGE1 SPANXN2 TIPIN PDXDC1 CRYM GP1BA BNIP1 DCTN3 LIPN ZNF467 TMPRSS2
MYOZ2 TENT2 OR14K1 STAB2 SPC25 VMAC PEMT RERGL GBE1 MTCH1 EXOSC5 TIFAB SLC24A5 APOL3 BIRC7 GTSF1L TTC5 RNF185 LCE3D NUBP2 DNAJC28 GON7 AHSG EXOSC8 FPR3
EXTL2 SLC30A7 TSPAN10 OPN3 LAMTOR5 A2ML1 POLGARF PCDHA12 AMT KRTAP19-4 UBXN10 DOCK3 ATXN7L3B MAPRE2 EIF2B3 VDAC3 PI16 DEFA1B DEFA3 RPL36A-HNRNPH2 BTK RPL36A ABRAXAS1 RND1 ZNF33A
CIB3 ZNF276 NPY1R PHLDB1 FAM149A SFTPA1 FANCD2 CEP44 POLR3B CST8 CCL18 ETF1 KRTAP17-1 STT3A CPA6 FREY1 MYO16 NDUFAB1 CDCA5 ZFPL1 USP17L7 OR12D1 LY96 USP43 CORO1A
GGNBP2 PSMB4 BCL2L13 IL6R ZNF117 CDH10 EHD2 TSHZ1 WFDC3 DNTTIP1 CEACAM19 PPP2R2B DNMT3L TMEM60 FECH ANKRD12 STX3 TOR1B RANBP2 C1QTNF1 OR4K13 PRR22 DUT-AS1 KLK1 SLC9A7
MRPL35 LAYN OR5B2 CCDC171 RETSAT RWDD2B CIMIP7 STEAP3 MASP1 EIF6 FCSK IL36B BPIFB2 GHRHR PPIAL4A PPIAL4C DDA1 MAP3K11 PCNX3 RNLS PRRT2 GET3 H2BN1 COQ6 DNASE2B
